Organism: Homo sapiens
Source: ChEA3 tissue library, cervix
Content: genes co-expressed with the factor in samples of this tissue

Co-expressed genes (300):
S1PR2, RNASE1, CFAP68, ZNF613, HLA-DQB1, RASSF4, APH1B, LRRK2, F2RL2, RP11-832N8.1, WNK3, C12orf71, RPS15AP25, RPL21P133, RPL17-C18orf32, TRIM63, TREM2, TRGV8, ZNF723, RP11-478H16.1, TERF1, ADGRE1, RP11-32B5.1, RP11-478B9.2, RP11-235D19.2,
NRBF2P1, AP000641.1, RPS23P3, RP11-310A13.2, RPL35AP19, RPS17P13, CTD-2651B20.2, HMGB1P29, RP11-112N19.1, AP000343.1, TERF1P1, RP11-297B17.2, TERF1P3, TRAV27, UBE3AP2, TERF1P4, RP11-288G3.3, CHORDC2P, RPL21P12, CYTL1, RP1-228H13.2, RP11-781E19.1, RP11-51L5.2, RP11-696L21.2, RPS3AP35,
AC093166.1, ZNF728, RP11-7G12.1, RPS3AP4, RPL7P12, ARPC3P2, RPL34P6, HMGB2P1, UBA52P3, RP11-701I24.1, RP11-147K6.1, RP11-757G14.3, HSPD1P1, RP1-313L4.4, HNRNPCP8, RP11-366M4.1, RP11-543B16.1, FAM120A2P, ASB15, ZNF534, AC068657.2, RPL17P25, RPL35AP26, RPL21P17, CTD-2370N5.3,
AC013429.4, YWHAZP2, RP11-395C3.1, ST3GAL5, TLX1, RP11-69M1.3, RP13-383K5.4, RP11-333A23.2, RPL5P5, RPS10P28, RPL10L, RPS8P10, RP11-1109M24.13, RP11-864J10.2, CLDN16, RPLP1P13, COX20P1, NPM1P21, RPL7AP58, NPM1P12, RP11-983G14.3, MTATP8P1, RP11-80I15.1, FMO1, RPL8P2,
NDUFB5P1, RPL13P2, SLC7A13, FCGR1CP, MKRN9P, RP5-1107A17.2, VSTM1, CTD-2510F5.6, RHOXF2, AC093107.7, ZNF559-ZNF177, HSPD1P5, RP11-264F23.1, CENPCP1, AP1B1P1, RPS15AP1, RPL19P20, FRG2B, AC008753.3, AP000568.2, AC007365.4, RP11-311P8.2, RPL37P23, RPS4XP11, RP11-62E14.2,
SRRM1P3, RPL26P35, FES, RP11-1072N2.2, SLC17A8, YWHAZP5, RPL30P5, RP11-120J4.1, CEP63, RP11-729L2.2, KRABD1, DLEU7, HMGN2P6, WAS, RP11-288E14.2, THUMPD2, AC074117.13, RPL13AP3, GABRA1, SNX29P1, CBLN2, C19orf38, RBP7, RPS6P16, SLC67A1-AS,
IBSP, GPR26, TIMM8B, TREX2, ATP1B4, NACA4P, ASPHD2, TNFRSF17, TPM3P7, CDC40, RP11-52B19.1, RPL4P3, RPL35AP35, BTK, LILRB4, RPS19P1, PON1, ZIK1, AC007969.5, RP11-39C10.1, RPL12P16, CPED1, WIPF3, DEGS2, PPIAL4F,
KRT18P59, RP11-685B14.1, RP11-591L14.1, RPL35P5, CRTAM, SHCBP1L, RPL34P31, MYL6P1, HLA-DRB5, RPL9P28, AC006335.11, SPINK2, RNF175, RP11-296A18.5, RP1-102E24.1, RP5-961K14.2, RP5-988G15.1, RP11-629B11.4, CNTD1, NANOGNB, GAB3, SEPTIN7P7, SCG5, RPS15P5, MTCO1P24,
ADAM3A, FCGR1A, RP11-157L10.1, PTMAP4, RPL21P129, HRH2, CTB-47B8.1, RPS24P6, RP11-389O22.4, RP3-417G15.1, AC092798.2, RP11-567M21.3, RPL34P21, RNF111, B3GAT2, VENTXP4, UBA52P7, ZCCHC17, RPL5P1, CIROZ, ZNF44, RP4-641G12.4, RP11-275F13.3, HMGB1P8, MTND6P4,
RNASEK-C17orf49, CFHR1, RP11-465N4.2, SGTB, AC010886.2, AC010677.5, H3-5, AF224669.3, RP5-1174J21.2, PTPN22, NDUFB6, RP11-229A12.2, ZNF438, RP11-694O4.1, RPL32P34, OOEP, TLR5, TERF1P5, RP11-624L12.1, UBE3D, HNRNPA1P35, NCF4, RPL36AP26, NALF1, RP11-668G10.2,
MERTK, MGC2752, NLRC4, LAPTM5, NECAB2, ESF1, C16orf86, MTCO3P21, IL17F, RAB7B, LIN7A, RP11-492D6.3, RP11-1217F2.1, RPL7AP11, TXNDC17, RPL13AP6, ZNF816, RPL26P37, ARHGAP18, RPL7P31, PTMAP5, RPF2P1, L3MBTL4, ANKRD12, RP11-45P15.2,
EIF3EP2, HRH4, RPL21P66, AIRE, ACOX3, RP11-690D19.1, PIPSL, ARMCX7P, FRG2, TCN2, RP11-864N7.2, RPS4XP1, TCHP, GCSAML, MORN2, RP11-85G20.1, ARID4A, ELMOD2, RP11-146N23.1, RPL21P103, RP3-507I15.1, AC005752.10, SLAMF8, RP1-140K8.2, IRF2

Transcription factor: ZNF117 (zinc finger protein 117)
